# CLSTN1

Organism: Homo sapiens
Source: miEAA, miRTarBase mature

microRNAs (61):
- hsa-miR-1249-5p
- hsa-miR-1273h-5p
- hsa-miR-1321
- hsa-miR-1343-5p
- hsa-miR-149-3p
- hsa-miR-192-5p
- hsa-miR-193b-3p
- hsa-miR-215-5p
- hsa-miR-218-5p
- hsa-miR-24-3p
- hsa-miR-2467-5p
- hsa-miR-26b-5p
- hsa-miR-30a-3p
- hsa-miR-30b-3p
- hsa-miR-30c-1-3p
- hsa-miR-30c-2-3p
- hsa-miR-30e-3p
- hsa-miR-3122
- hsa-miR-3150a-3p
- hsa-miR-3175
- hsa-miR-3689a-3p
- hsa-miR-3689b-3p
- hsa-miR-3689c
- hsa-miR-383-3p
- hsa-miR-3913-5p
- hsa-miR-3934-3p
- hsa-miR-3937
- hsa-miR-423-5p
- hsa-miR-450a-1-3p
- hsa-miR-4510
- hsa-miR-455-3p
- hsa-miR-4667-5p
- hsa-miR-4700-5p
- hsa-miR-4728-5p
- hsa-miR-4739
- hsa-miR-4751
- hsa-miR-4756-5p
- hsa-miR-6077
- hsa-miR-6127
- hsa-miR-6129
- hsa-miR-6130
- hsa-miR-6133
- hsa-miR-637
- hsa-miR-6513-5p
- hsa-miR-6763-5p
- hsa-miR-6779-5p
- hsa-miR-6780a-5p
- hsa-miR-6785-5p
- hsa-miR-6788-5p
- hsa-miR-6797-5p
- hsa-miR-6799-5p
- hsa-miR-6825-5p
- hsa-miR-6883-5p
- hsa-miR-7106-5p
- hsa-miR-7154-3p
- hsa-miR-7155-5p
- hsa-miR-7977
- hsa-miR-8089
- hsa-miR-887-5p
- hsa-miR-939-5p
- hsa-miR-941
